Organism: Homo sapiens
Source: Harmonizome dataset GO Biological Process Annotations 2015
Set type: biological process

Genes (760):
PCSK1, CHRND, PANX2, P2RX3, IL36G, GRAP2, CHRNA10, GLRA1, KCNK9, KCNG3, GPR176, OPRD1, TOLLIP, HIPK1, PRKN, RRAS, S1PR1, DNAJC5, PANX3, GJA10, GABRA5, KCNK13, NSF, PCDHB13, GRIN2C,
BMP4, GABRA2, KCNV1, CCL23, CORT, GABRG1, CHRM3, XCL1, DLG1, KCNK7, NAPA, LRP6, CARTPT, HTR4, ECE2, GABRB2, IL17C, AP2A2, EFNB3, TNFSF8, HCN3, AP2S1, HES1, KCNH7, KCNMA1,
CACNB3, CCL26, NRXN3, HSPA8, FZD2, GNRH1, IL11, CACNA1B, SCN3B, KCNQ4, FGF20, GRIA3, INS, GNG10, HRH2, KCNK1, FGFR2, C1QA, SIX1, ADCY2, TRHDE, KCNS2, KCNC1, PLCB3, COMT,
GATA4, WNT2B, EFNB2, KIF1B, KCNC3, RIC3, PMCH, P2RY11, GRIA2, NOVA1, KCNH1, TSHR, CAMK2A, ANXA9, INSL3, GJB2, KCNA3, FGF1, NPTX2, PCDHB4, BRAF, CHST4, GABARAP, CHRNA3, RASGRF1,
NFASC, GJD2, SPRY1, IFNA2, KIF5A, FGF12, GJA1, SST, CCN2, GABRG2, CREB1, CHRNE, PCDHB6, KCNA6, DRD5, APBA2, LTA, GJA5, GRIN3B, RYR2, NMB, CRHBP, PCDHB14, HGF, FGFR1,
FGF10, PYY, GNGT2, ALDH2, CHRNB3, GRIN2D, CTNNB1, CAV1, MYCBPAP, FGF18, ASIC2, DLGAP3, KCNG4, NRP1, CACNB1, KCNAB2, KCNA1, GPR50, PHEX, KCNG2, IL15, TPGS1, SHH, KCNS1, MTNR1B,
GALR3, GNGT1, GRM1, SHC3, P2RX2, SLC1A1, GNAT3, BST2, GAD1, AVP, DLG2, SEMA3B, STXBP1, WNT6, GLS2, DLGAP1, DRD1, NPY5R, UNC13A, CBLN1, PCDHB16, KCND2, ADGRE5, CCL3, GNAL,
HTR2A, HCRT, KCNMB4, KCNJ3, RNF207, VDAC1, TJP1, MEF2A, ACTN2, CNTNAP2, TBX5, FCRL2, CACNA1D, OPRL1, MYO5A, GRAP, PTGIR, NPBWR2, WNT1, CCL8, CXCL6, AGT, UNC13B, KCND1, KCNH6,
CTNNA3, UTS2, IHH, SSTR1, TAC1, VIPR1, HOXA5, GHRH, ADM, TSPO, KCNH5, AKAP9, HCN1, VAMP2, PPFIA1, ALDH5A1, GRIN2B, GNG2, TNFSF10, UNC13C, EFNA4, CPLX1, TGFB2, EFNA3, ASIP,
FGF5, GNB3, SLC6A2, NTN4, GNAI2, SOX9, FGF4, KCNA10, GABRB1, CCR5, SLC38A1, HTR1B, GDF5, HOXD11, KCNJ1, OTOA, PCDH1, FGF7, SIRPG, VIPR2, SIGLEC6, GABBR1, ALS2, DSC2, KCNC2,
CACNG2, CDH8, ENPEP, NFE2, CCN4, SYPL1, GRIA4, ADCY5, CCN1, MAOA, HTR3A, ANK2, BMP2, MAPK1, GRIP1, SLC1A6, NPFFR2, SPTBN4, FGF6, GRIP2, GABRA4, SH2D1A, TNFAIP6, GRM2, NDP,
KCNH3, NPTX1, SEMA4F, KCNA5, PRKCA, HTR2C, KCNK4, TUSC2, AP2A1, SLC6A3, AKAP5, MBP, SERPINB3, GREM1, PDE7B, KCNAB1, MDM2, CD33, ADCY6, IL7, RIT2, HCN2, NCALD, S100A9, EGR3,
MYO6, PNOC, CHRNA2, POU2F1, PICK1, GABRR3, CACNG3, SNCG, CHRNA6, NGF, GABRA6, NKX2-1, IL22, GJA8, GPR149, DMRT3, KCNMB1, TSPAN32, NTSR1, PPFIA2, KCNC4, AIMP1, WNT9B, GNAI1, SLC32A1,
GRIN2A, STAB1, HTR1D, GRIK3, GJC1, CACNA1E, AR, KCNJ10, PCDHB9, CRH, KCNMB3, KCNB2, PCDH8, DLGAP4, DBH, IL2, FRS2, FADS1, HTR1E, CLSTN3, NPFF, GIPC1, MYLK2, GJA4, SMO,
KCNJ8, CHRNA4, NRXN2, ACHE, ADRA1A, AMPH, KCNA4, CAMK2D, SEMA5A, SLC9A1, KCNQ2, TH, NQO1, OMP, SLC1A4, CHAT, GDF15, KCNG1, CACNG8, KCNQ5, CHRNB1, GNG5, CMKLR2, KCNJ11, CASQ2,
RAPSN, IAPP, CHRNB2, ADCY4, PTEN, GJC2, CDC42, NTF3, HCRTR2, GRIN3A, INSL4, GNB1, EPB41L1, ADCY1, HAP1, PLN, AFDN, CCN6, SOD1, ADRA1D, CXCL10, EFNB1, SNAP91, GATA1, KCNA2,
KCNA7, CCL17, KCNE2, KCNK10, TMED1, SSTR2, DHH, PTH, CXCL13, TMOD2, CAMK4, CXCL11, PLAT, NR5A1, CCL20, LTB, EREG, GRM3, GRIK1, GRIK5, CCL24, FZD1, INHBA, NTF4, SSTR4,
KCNJ4, FGF16, EDN3, SDCBP, ADCYAP1, FGF14, TFAP2A, TSHB, IL1B, ABAT, CCL5, GRM5, GUCA1B, APBA1, CCL21, GALR2, GABBR2, KCNN3, GNG3, PRKCG, HCRTR1, IL13, KCNK2, ADRA2B, FGF9,
INHA, HTR7, PCDHB3, CRB1, FOXA1, GRM7, KCNJ5, HRAS, ITGB2, PANX1, DSP, HIPK2, SFRP1, KCNN4, SYN2, ADRA2C, RASGRF2, HOXC11, PTGDR2, CHRNA5, CD86, CHRNA9, NMUR2, UNC119, GRM4,
SLC6A12, DSG2, FER, CCL27, CACNA1A, SLC22A2, GRID2, LGR4, KCNJ16, KCNAB3, PLCB2, SCN2B, PKP4, TFAP2C, SOX8, SYT5, OPRK1, AREG, FGF8, BHLHA15, RPS6KA6, IL17A, ASH1L, CACNA1G, CHRM4,
NRXN1, GLRB, PCDHB10, KLF10, NEFL, GABRR2, CHRM1, DOC2A, TRH, GABRA1, MET, FASLG, TSPOAP1, ADCY9, GRB2, KCNE5, HTR1F, GABRA3, IK, APOE, P2RX1, GLUL, SLC5A7, DLG4, PLCB1,
CAMKK1, KCNK3, CNIH2, MLN, FOXL1, GNG8, MINK1, RASD2, CPNE6, PRKACB, CCL13, RPS6KA2, PCDHB5, GJA3, WNT2, NPFFR1, SYT1, KCNJ12, GABRR1, CCN3, LHX5, CACNG4, PCDHB2, TEK, NUDT3,
TNC, CNIH3, PTHLH, KCNN2, MERTK, GRID1, CCL22, SH3KBP1, FGF11, CGA, KCNIP2, MPZ, PKP2, GAL3ST4, CD70, GABRQ, AP2M1, SOX2, ADORA2A, LHX1, SNCB, CHRM5, EFNA2, PGR, USP14,
HILPDA, PGF, KCNQ1, IFNA7, STAC3, GRIK4, CCR1, PDYN, ADGRG1, SLC38A2, DLG3, EDN1, SALL1, ATXN3, ADCY7, KCNV2, SIX3, IL17B, TNFRSF11A, KCNK6, PDGFB, FGF17, CDK5, SFRP2, RPS6KA3,
LRP5, CD80, CACNA1C, CAMK2G, TNFSF18, ARHGEF9, CHRNG, DTNA, DLL1, GABRB3, TXN, RPS6KA1, SLC12A5, CXCL9, SRD5A2, ADCY8, HCN4, CCN5, SSTR5, RAF1, CCL15, KCNJ6, SYN1, TRPM4, HTR3B,
ABCC8, MPZL1, KCNK18, FGFBP1, PDPK1, GNG4, WNT9A, KCNF1, CHRNB4, YWHAE, GNB2, SLC1A3, CCL18, NODAL, JAM3, SLITRK5, TNFSF9, CHRM2, IL26, PCDHB11, GRM6, SCN1B, GAD2, KCNH2, GNG7,
HTR6, POMC, AP2B1, SCN4B, AMH, GNAI3, SLC18A3, GABRG3, GRIK2, PDGFA, CACNB4, GABRD, PPFIA4, KCNS3, KCNE1, BMP3, SNAP25, RAB3A, CNP, FGF21, KCNJ15, SLC6A13, KCNK16, CEACAM6, TP63,
KCNN1, FGF13, SLC6A5, GRIA1, CCL16, STX1A, SLC18A2, SLC1A2, PMP22, NAMPT, JUP, GJB1, LALBA, PAFAH1B1, HMGA2, APLN, GLS, CCL7, KCNMB2, BSN, ADRA1B, FZD4, CXCL14, EFNA1, DRD2,
ABCC9, PCSK5, WNT4, ZYX, BARX1, HOMER1, OPRM1, CTF1, SLC6A1, NPY, IL18, GDNF, NPBWR1, KCND3, CACNB2, GRIN1, FGFR3, KCNH8, KCNQ3, FAT1, IL10, KCNK17, LHB, LPAR3, FGF3,
ESR2, DLGAP2, DRD3, RIMS1, HOXA11, KCNJ14, ADCY3, CHRNA1, PLP1, KCNH4, KCNB1, ADAM10, PRKCB, KCNJ9, IL3, KCNJ2, PPFIA3, CAMK2B, APBA3, FGFR4, SCN5A, GATA3, GNG12, CD34, SSTR3,
SLC6A11, DRD4, ADORA1, ETV5, LNPEP, SLC17A7, CXCL5, PPY, WNT5A, DLGAP5

Gene list: signaling
The entirety of a process in which information is transmitted within a biological system. This process begins with an active signal and ends when a cellular response has been triggered. (Gene Ontology, GO_0023052)
Link: http://amigo.geneontology.org/amigo/term/GO:0023052
